# Posterior parietal association areas, layer 5

Organism: Mus musculus
Source: Enrichr library Allen Brain Atlas
Set type: genes expressed above or below the brain average in a brain structure
Resource: http://www.brain-map.org/

Up-regulated or higher (301):
Hddc3, Kcnq5, Shisa5, Pkn1, Pak1, Tmem167b, Ralbp1, Churc1, Camk1g, Tcof1, Igsf9b, Rimbp2, Dennd5b, Cacnb4, Gsc2, Sort1, Cpne8, Prex1, S1pr4, Xab2, Msl3, Fbxl12, Ptn, Gale, Opn1sw, Ppp1r12a,
Erg, Cnga4, C9ORF116, Pfkm, Clrn1, Fgf23, Hdlbp, Pak5, Rtf1, Nectin3, Prag1, C9ORF16, Snx14, Stac2, Faf2, Ppme1, Gart, Nos3, Atp1a1, ZNF790, Pamr1, Hoxc12, Pgk2, Hoxb4, Nectin2,
Prickle1, Atxn1, Rhbdf1, Ppm1l, Nr0b1, Fgf6, Rundc1, Ankrd44, Smpd1, Ccdc18, Adrb1, Vapa, Slc22a6, Katnal1, Mapk10, Apbb1, Shank2, Lratd2, Usp7, Pim3, Vps26c, Mb, Tnrc18, Adam15, Cggbp1,
Tfam, Fpgt, Fbxo41, Hoxd12, Stk11, Cdh12, Cenpb, Mageh1, Psd3, Gca, Psmc3ip, Pigw, 6430548M08Rik, Sft2d1, CLEC18B, Ptbp1, Cdcp2, Ppp2r2c, Ccdc92, Slc13a1, Bsn, Efna5, Rgr, Slc72a1, Psmg3,
Mmgt1, Trib1, Unc45a, Phyh, Stx1b, Dusp3, Chrm3, Sytl2, Pcdha12, Cyrib, Or9q1, Per1, Tra2a, Wdr54, Mtpn, Bax, Pcdhb4, Ppid, Or14j1, Zfp647, Dync2i1, Gabrr1, Bcas2, Pop4, Cux2,
R3hdm2, Ndfip2, Trim26, Rpap3, Oxct1, Nemp1, Ptpn23, Wwc1, Fgf9, Zfp37, Vmp1, Cog4, Abraxas1, Rab11fip4, Bmal1, Acsl1, Crebbp, Satb1, Sirt6, Smtnl1, Ctnna2, Gadd45b, Il17ra, ZNF205, Dcbld2,
Ddx27, Git1, Yipf3, Sowahb, Dhh, Tmem240, Trak2, Hes5, Rflnb, Nptx2, Safb, Rabl2, Mrps34, Wnt10a, Tnfrsf19, Soat2, Mrpl48, Lingo2, Ccn1, Tg, Pex11a, Ncf2, Doc2a, Arhgap32, Mical2,
Zfp655, Spats2l, Phactr3, Fos, Insm2, Gipc1, Tnfrsf11a, Susd5, Kdm2a, Gpi1, Cnnm3, Rftn2, Septin1, Acrv1, Rnf214, Cer1, Myl4, Iws1, Pitx3, Capn10, Creg2, Akirin1, Ebi3, Atpaf2, Ap4s1,
Spag5, Akap7, Lsm6, Gfra2, Arl16, Egr2, Polr3h, Irgq, Cd34, Acap1, Myo5a, Rrm2, Tnnc1, Kcnh5, Ubtd2, Septin8, Cdkn1a, Glt8d2, Npbwr1, Dcaf5, Psmf1, Bhlhe40, Tnnt3, Fadd, C1ORF64,
Dusp6, Slc27a5, Aurka, Nherf4, Tmem167, Syn1, Hmgcr, Sfxn3, Midn, Ticam2, Rgs7, Ntm, PCDHGB3, Zbtb45, Sox8, C17ORF59, Khsrp, Lasp1, Med14, KIAA1715, Jsrp1, Bpifb3, Mical3, Cdipt, Myo9b,
Gnl1, Hecw2, Dnajc6, CXORF56, Tmem33, Nr4a1, Chmp4c, Cntn3, Luzp2, Cdkl5, Arfip2, Spire1, Sp4, Hrh2, Npnt, C15ORF39, Zfp281, LOC728637, Flad1, Klhl28, Bmf, Stard8, Setd1a, Meis3, Rp9,
Gpa33, Fhod3, Obi1, Satb2, Rbsn, Hspa12b, Acvr1b, Tatdn2, Triap1, Prpf39, Ly6d, Cox7a2l, Wnt9a, Gnl2, Jpt2, Pknox2, Ptrh1, Crybb1, Fhip1b, Cds1, Afap1l1, Clk3, Nt5c, Ulk3, Arnt

Down-regulated or lower (300):
Osr2 Cd274 Dnajc1 Sgpp1 Plekhn1 Abhd4 Mmut Carhsp1 Pigv Plcb3 Trmt11 Ccdc78 Abcg2 Als2 Il17rb Entrep1 Htr2c Apool Lmbr1l Tlr8 Ppp1r42 Atf3 Hopx Pag1 Sh2d1b1
Dpysl3 Cav1 Nubpl Nrp2 Necab2 Lrsam1 Slc6a13 Galnt1 Dgka Gfus Npc1 Rfk Lrrc46 Enox2 Tmem53 Ca2 Wtip Hcn3 Fbxl21 Zfp423 Hsd17b2 Chst2 Cd74 Ift52 Agpat3
Slc22a2 Prrx1 Cnpy1 Mog Mettl21a Tmem101 Zng1 Nuf2 Sema3d Ret Crtap Dtna Mgarp A2m Txnip Pacrgl Nup37 Zfp503 Fcgrt Cachd1 Abhd3 Matn3 Gmps Scarb1 Amdhd2
Sox5 Evi2a Maob Mvk Gltp Elmo1 Inpp4b Cdh23 Amy2b Abcg8 Phactr2 Slc4a2 Dlk1 Dbi Slc16a10 Kcnj13 Prr5l Ryr3 Irf1 Arhgef10 Pkia C10ORF11 Ebf3 Tppp3 Ublcp1
Zbtb20 Bcs1l Slc25a43 Itih3 Gnmt Ufsp1 Rftn1 Ca14 Bbox1 Pold2 Aldh4a1 TAS2R7 Lhfpl3 Atp11a Plekhg2 Efcab7 Scpep1 Lypd3 Ehd4 Sdc4 Serpinf1 Gpn3 Zfp618 Polr3e Gal
Rec8 Rasgrp3 Tmem176a Cubn Nrg4 Gramd2b Baiap3 P2ry10 Lgals8 Mpnd Dis3l LGALS9B Arl6 Glo1 Snx22 Cdk18 Cmtm5 Tnk1 Lyzl1 Shcbp1 Zfp518a Peg10 Sardh Zcchc12 Atic
Or4c3 Mepce Abcc6 Rpl12 Tada2a Tgfbr2 Pts Nat1 Edem1 Slc39a12 Tmem205 Hsd3b7 Gjc3 Prr18 Pgm1 Mapkap1 Slc17a6 Smoc1 Parva Traf3ip2 Cxcl10 Tulp4 Tbc1d4 Glp1r Axin1
Rinl Crygs Ddc Hmgcs2 Bicc1 Lhx5 Accs Tmem186 Eddm3b SERPINB1 F2r Twsg1 Zup1 Dcp1b Gfap Sparc Angpt1 Pcsk6 N4bp2 Vim Col5a2 Get1 Gpr171 P2ry14 Rsu1
Gpr139 Sebox Krt40 Hyal1 Tmem63a Cideb Slc6a12 Akr1d1 Hmga1 Slc25a24 Exosc3 Mia2 Lamb2 Aqp4 Pbx3 Znhit6 Slc5a3 Cmtm7 Atp2c2 Pmp22 Gkap1 Fbxl4 Etaa1 Timp3 Calb2
Stk32a Capn13 Anxa2 Adam28 Entpd2 Cln3 Fgfr1 Nkain4 Steap1 Abcd4 S100a16 Tlr7 Adcy10 H1f8 Foxa1 Slamf7 Aif1l Mep1b Dcaf10 Tmem171 Drd2 Vat1 Mylk Slfnl1 Mmp9
Zfhx3 Sox13 Stab1 Elmo3 Asb15 Glud1 Fgl1 Nts Ppcs Dnase2a Efemp1 Ciao1 Zfand5 Serping1 Slc6a11 Oprm1 Kcnh8 Gfra1 Abhd5 Bambi Peli2 Snx20 Tbxas1 Cblif Tacr3
Serpinh1 Vit Tmem160 Arhgap6 Daam2 Cd44 Pigf Tmem38b Slc8a3 Tanc1 Art5 Ung Slamf9 Zan Masp2 Os9 Fa2h Selenop Col11a1 Ppp1r27 Scand1 Tmub1 Pla2g4a Krt28 Qki
